Gene list: RFX3
Species: Homo sapiens
Database: Harmonizome dataset Pathway Commons Protein-Protein Interactions
Description: regulatory factor X, 3 (influences HLA class II expression). This gene is a member of the regulatory factor X gene family, which encodes transcription factors that contain a highly-conserved winged helix DNA binding domain. The protein encoded by this gene is structurally related to regulatory factors X1, X2, X4, and X5. It is a transcriptional activator that can bind DNA as a monomer or as a heterodimer with other RFX family members. Multiple transcript variants encoding different isoforms have been described for this gene. [provided by RefSeq, Aug 2013] (NCBI Entrez Gene Database, 5991)
Link: http://www.ncbi.nlm.nih.gov/gene/5991
Set type: interacting protein
Association: protein-protein associations from low-throughput or high-throughput protein-protein interaction data
Measurement: association by data aggregation

Genes (11):
- RFX4 (regulatory factor X4)
- BIN1 (bridging integrator 1)
- CREB1 (cAMP responsive element binding protein 1)
- RFX1 (regulatory factor X1)
- TRAF2 (TNF receptor associated factor 2)
- RFX6 (regulatory factor X6)
- IRF6 (interferon regulatory factor 6)
- SOX2 (SRY-box transcription factor 2)
- FHL2 (four and a half LIM domains 2)
- PKNOX1 (PBX/knotted 1 homeobox 1)
- EWSR1 (EWS RNA binding protein 1)
